GO term: collagen type VI trimer
Species: Rattus norvegicus
Database: Gene Ontology annotations
Description: A collagen heterotrimer containing type VI alpha chains in alpha1(VI)alpha2(VI)alpha3(VI) trimers; type VI collagen triple helices associate to form beaded fibrils.
Identifier: GO:0005589
Parent terms: is a von-Willerbrand-factor-A-domain-rich collagen trimer; is a extracellular protein-containing complex; part of collagen beaded filament
Aspect: cellular component
Evidence codes: IDA direct assay; IEA electronic annotation

Genes annotated directly (1):
- Dcn (decorin): part of, IDA PMID:12840020

Genes annotated directly: part of, IEA (5):
Col6a1, Col6a3, Col6a4, Col6a5, Col6a6
